Organism: Homo sapiens
Source: Harmonizome dataset GWASdb SNP-Phenotype Associations
Set type: phenotype
Association: gene-phenotype associations by manual GWAS curation
Measurement: genetic association by data aggregation from genome-wide association and other genetic association studies

Genes (246):
SMAD7, POU2AF3, POU2AF2, LAMA5, POLD3, RHPN2, SLC22A3, CDH1, MYNN, C1orf21, CCND2, LAMC1, GREM1, TBX3, HSPA12A, APBB1IP, FRMD4A, BBX, DCBLD1, TPH2, TRPM3, SYNJ2, LINC00303, RUFY4, ZKSCAN1,
COL5A1, CELSR1, SCUBE1, CDKAL1, FER1L5, XDH, CYRIB, CXCR2, HIKESHI, MECOM, RIC1, SMTNL2, GUCY1A2, KCNIP1, TDRD9, EDAR, LILRA4, RSU1, LIFR, ZEB1, PTPRT, RIT2, CNTN5, ATXN1, KIAA1549L,
CAPN13, ZKSCAN2, UTRN, SEMA4B, TTN, MTR, ROS1, POGLUT2, VWA3B, TNC, CCDC88C, MYPN, MYO3A, SAXO6, HSD17B7, MLPH, NCKAP5, LINS1, NRDE2, WHRN, ARHGAP18, C15orf32, ISX, ANXA11, CACNA2D3,
CALCR, MALRD1, SLC51A, CLPB, ZFAND4, CNTNAP2, SMAD6, APP, PTPRJ, TRAPPC9, CPS1, KLHL32, FRMD5, SUPT3H, MAP2, MAGI1, RYR2, AIG1, MDGA2, SPMIP2, SHLD1, EGFR, ARFGEF1, GALNT1, CHD9,
NRXN3, CYP2C8, ZNF385D, CHST11, TPK1, ERBB4, PXDNL, BMPR1B, ELMO1, ANKFN1, ADAMTSL3, PCDH9, USP45, PAX2, SLX9, LPA, KCNJ3, AOX2P, DEUP1, CADM1, FGF12, RPS6KA2, LHPP, NRG3, SDHAF3,
ALPK3, PTPRD, GRIN2B, DCLK1, MEMO1, ARMC8, LINC00540, SOX5, TFEC, NGEF, EIF3E, LDB2, COL13A1, SEZ6L, ESRRG, C6orf89, SRD5A3, FBLN1, ASS1, TBC1D22A, PRR16, LIMCH1, DOP1A, GBA3, KIAA1217,
KIF13B, MACROD1, UMODL1, HS3ST4, SERPINB11, PCDH15, SORCS1, AKNAD1, SCHIP1, CADM2, GARIN1B, ABCC11, LOC339862, LUZP2, LAMA2, ASTN2, ASPA, SBF2, ATP6V1E1, MAD1L1, IQCJ, LOC728755, ELOVL6, NTM, KCNB1,
UBE2W, GLIS3, TMEM132D, PDZRN3, TOX, DAB1, ARHGAP15, SRGAP1, GALNTL6, NKAIN3, TMEM165, TRMT9B, LYN, ITGB2, CFAP61, ANKS1B, SAMD3, CLOCK, FAM111B, CCDC174, RELN, KIF16B, MACROD2, SEMA3E, ERC2,
SCN3A, CSPP1, NXPH1, MAN2B2, SLC8A1, LINC01621, IRAK3, PADI3, PARD3B, CFAP299, SLIT1, SNAP25, CD38, CTIF, FGF6, PELP1, ENTREP2, KMO, NUP160, CLIC5, SNCA, THADA, SGCD, SGK1, LINC00578,
FRMD6, SLC9A9, SPTBN1, MICOS10-NBL1, LRP5L, FAM163A, ABCC5, OSBPL1A, DCAF4, PDCL2, CHD2, IKBIP, APAF1, ABCA8, ZFYVE1, SLC2A5, TCF3, CACHD1, CPM, NBEA, RBFOX3

Gene set: neoplasm of the large intestine
The presence of a neoplasm of the large intestine. (Human Phenotype Ontology, HP_0100834)
Link: http://jjwanglab.org/gwasdb/gwasdb2/gwasdb2/go_trait/HP:0100834
